# DNA double-strand break processing involved in repair via single-strand annealing

Organism: Macaca mulatta
Source: Gene Ontology annotations
Aspect: biological process
Evidence codes: IBA biological aspect of ancestor; IEA electronic annotation

The 5' to 3' exonucleolytic resection of the DNA at the site of the break to form a 3' single-strand DNA overhang that results in the repair of a double strand break via single-strand annealing.

Genes annotated directly (5):
- HELQ (helicase, POLQ like): involved in, IBA; IEA
- RNF138 (ring finger protein 138): involved in, IBA; IEA
- RBBP8 (RB binding protein 8, endonuclease): involved in, IBA; IEA
- SLX4 (SLX4 structure-specific endonuclease subunit): involved in, IEA
- RAD52 (RAD52 homolog, DNA repair protein): involved in, IEA

Identifier: GO:0010792
Parent terms: is a DNA double-strand break processing; part of double-strand break repair via single-strand annealing
